Gene set: Ovary
Species: Homo sapiens
Database: Harmonizome dataset Roadmap Epigenomics Cell and Tissue Gene Expression Profiles
Description: One of the typically paired essential female reproductive organs that produce eggs and in vertebrates female sex hormones. (BRENDA Tissue and Enzyme Source Ontology, BTO_0000975)
Set type: cell type or tissue
Association: gene-cell type or tissue associations by differential expression of gene across cell types and tissues
Measurement: gene expression by RNA-seq

High expression (684):
SNAP47, ELK1, TMEM18, ST13, ZNF16, GTF2F1, STAR, H6PD, AAMP, EEF2, PRPS2, ZNF275, TRMT44, VGLL4, SYTL4, SIGLEC11, SGCE, SNHG32, MED29, CDIPT, ZBTB22, LTBP4, TCEAL1, TMEM128, SETMAR,
GINM1, TCEAL4, TRIM4, FAU, SLC25A6, CDC42EP4, ZNF577, TEF, GPRASP2, NUDT2, RWDD4, LDAF1, ITM2B, EML5, EVC2, MATN2, BNIP3L, MAP3K5, ABCA10, TSHZ1, ECM2, OBSL1, ING2, UBXN1, ADCY3,
EMD, RAB3IL1, NOP53, PDGFD, CAMLG, WFS1, FBXO21, CDAN1, GTF2IRD2B, ST6GALNAC6, RYK, BST2, SIMC1, TMEM50B, GSTM5, TUSC1, ASAP3, KLHDC8B, C12orf57, TNXB, MIMS2, SH3BP5, NECAB3, ARMCX1, CTSF,
EIF3G, TTC8, ARNT, CALHM2, MCC, ZFP36L1, HTRA3, IGSF10, TLR5, WNT2B, IGBP1, EGFL8, ZNF503, IRS1, TMEM192, SLC25A17, FKBP7, FGD4, SPART, H3-3B, MGARP, PTCH2, AEBP1, TMEM86A, C1S,
ARMCX4, ABCA9, NBL1, LRP3, ZNF500, TM7SF2, FIP1L1, TGFBR3, GNL1, SNX21, C1RL, LRRN4CL, HSFX1, TIGD7, SIX5, TBC1D2B, CCDC71, CIRBP, DHFR2, CNBP, GREB1, YPEL4, PRX, ZNF442, TMEM98,
CYBRD1, SUN1, DRC9, GSTM3, STON1, MORF4L2, SULF2, COL16A1, CACNA1H, KANK2, TRIM68, GTF2IRD2, CLDN11, NFKBIL1, PHEX, RBM43, SNX1, SLC8B1, SLC48A1, COL6A1, ZC3H7B, RACK1, CACTIN, ZC3H10, PLEKHH2,
ZFP28, HTRA1, NDN, SGF29, SNX33, FZD1, CNPY4, NFATC4, RNF11, SERPING1, C1R, ARHGAP6, SLC6A6, PRRT1, TSHZ3, LAG3, LRRC17, PPM1D, TMEM240, NAXD, TCEAL3, LYSMD1, ZNF626, CLN5, GNB5,
GSTM1, HSD17B14, RRAGB, ING1, LAMA2, SNX18, EMILIN1, KREMEN1, TMEM35B, MUM1, SH3D19, H3-5, CCDC174, BBS1, SSBP3, NHLRC4, PCMTD2, PDGFRL, FPGS, CCDC3, ZNF446, GASK1B, ZNF34, IGFBP4, PBX3,
PQBP1, PAGR1, TSNARE1, HSDL2-AS1, HSD17B1, VMA22, MIEF2, NR1D1, RNASE4, FAXDC2, FMOD, DEPP1, ZNF747, TMEM200B, TMEM9, LEPROT, LAPTM4A, PEX6, PAQR7, SYF2, SMIM7, CTSK, FOXO3, NMNAT3, ANKS1A,
CZIB, KAT8, DET1, KANSL1L, FN3KRP, TMEM80, SLC25A38, ZSCAN18, SPATA25, CITED2, FOXO1, ASMTL, PDGFRB, ZNF395, ANTXR2, FAM3A, NACA, GLT8D2, MBTPS1, POLDIP3, COMMD6, CTNNAL1, CCDC89, SOCS5, ZBTB4,
PPP2CB, VLDLR, WNT9A, UNKL, CYP20A1, MEPCE, C4A, CASP9, BMP6, ANG, C4B, IFI27L1, HSFX2, RASL11B, NSA2, ADAMTS1, IRF2BP1, WDR83OS, XRCC1, CCDC9, ZNF784, HELQ, WDR6, INSR, TIMP2,
NXPH3, HMOX1, CSDC2, FHL2, STK11IP, KCTD2, CDK9, MMP23B, IFT38, SKP1, STON1-GTF2A1L, COL6A2, IFT52, PLEKHG4, DNAL4, COL14A1, ADISSP, UBXN6, CHST7, CALCOCO1, CDPF1, SNX29P2, EFCAB6, UFSP2, PER3,
OLFML2A, SLC40A1, FOXO4, NRF1, TRPC1, TTC23, PCNP, SMS, AFG2B, PNPLA7, C1QTNF4, TSC22D1, DDIT4, CEBPD, SH2B1, GPRASP1, TXNL4B, BNC2, NUDT4, LAMB2, TBC1D17, MRFAP1, PARD3B, GSTM2, CRY2,
RAB40A, ZNF763, PCDHB4, NEURL2, LZTS2, LRRC47, NEK9, PHF1, TSPAN9, TAB1, HDAC5, EPHX1, PABIR3, ASPRV1, FGFR1OP2, SLC4A3, ZNF516, IZUMO4, NUMA1, LEPR, CBX7, ZNF350, SDC2, MXI1, GNG11,
TRMT112, CYB5D2, CTF1, ZNF665, INO80B, ZNF436, ADRA2A, XPC, KAT5, PRPF6, ZNF737, TMEM109, FBXO31, TMOD1, BTF3, ZNF844, RING1, ZNF641, TCEAL9, RFNG, ARHGEF25, ZNF615, CALD1, TSHZ2, EEF1D,
NAT9, AMFR, ABLIM1, FLYWCH2, KIF7, CDKN2C, XAF1, HSCB, CREB3L4, NEFH, CD302, NDRG2, EZH1, NRG2, HSPA12A, HLF, SYNGR1, CYP21A2, CASTOR1, EIF4B, MAT2B, BCAT2, CFD, BAHD1, CA11,
ANTXR1, ALDH1A2, SMDT1, WBP1L, MVB12A, NEURL1B, EHBP1, CREBL2, PEX5, ZHX2, RESF1, ZBED8, BDH2, ZNF250, CDKN1C, ZNF582, DTWD1, SUSD4, PLPP3, POLR1E, RNF122, ALDH6A1, ACSM3, SLC66A3, MINDY4,
FOXN3, ZBTB46, CTIF, NAB2, CFDP1, OLFML3, FUZ, THAP7, MAMDC2, SMG6, ADAMTS4, TFDP2, HSD17B1P1, TMEM129, MOB3B, MAGEF1, MPHOSPH8, SNHG28, SLC29A3, TOMM7, FBXL5, ISY1, CPED1, JUNB, PRKAR1B,
POGLUT3, LIAS, SLC27A1, MRFAP1L1, ALDH7A1, FILIP1L, TSEN34, SESN1, MZF1, EFHD1, ST3GAL4, ZDHHC1, DHPS, ITPR1, HERPUD2, XAB2, POLL, SNRNP70, ZNF696, CHST15, PIGC, ZNF181, PLSCR4, CALCRL, C11orf96,
EGLN2, OPTN, FYCO1, LXN, SLC16A14, BEND5, EID2B, AGFG2, MTA3, MMUT, MAF1, BRF2, PDZD2, ABL1, B3GNT1, CLASRP, OSGIN2, NR4A1, ZNF469, RAPGEF3, CRISPLD2, ESR2, VASN, KAT2A, DNASE2,
SAT2, TCEA2, CYB5A, RUSF1, TSNAXIP1, PHF2, ATRAID, SLC23A2, IMPDH2, ZNF559, C19orf44, RAB34, SIDT2, HAUS4, COL18A1, FCGRT, GRK5, NFE2L2, LMCD1, ZNF595, TSPYL2, COQ7, CCNB1IP1, AKAP12, BICD1,
LMOD1, GALNT15, CTDSP1, RAB9B, NBR1, CFAP36, ABI3BP, ECHDC2, KLF11, MBNL2, VIM, CBY1, MAF, ZNF136, BMPR1B, CEP126, MYH11, EIF4A2, PBXIP1, SUSD3, SNUPN, HNMT, GHDC, PNLDC1, ENPP2,
ARSD, ZFYVE21, INPP5B, TAFA2, SLC24A3, RUNDC3B, TMED1, ADHFE1, C1orf35, ATN1, NFE2L1, CBR3, MAMLD1, GLB1L2, WDR19, LINC01560, HS6ST1, ZNF263, AMER1, DBP, SERPINF1, KCTD12, AQP11, PPP1R12B, ZNF599,
CRTC3, ING4, HIC1, PAF1, CDH23, CD40, MCHR1, SNED1, SPATA7, TNS2, EID1, PTPN21, ANKRD29, ARHGEF33, EVC, PRPF40B, EBF4, STK3, MAP4K5, EAPP, SPSB3, MLLT1, FAM161B, MAGED2, MED30,
MYG1, JPH4, CDKN1B, CCDC50, NPHP3, ZBED10P, GAB2, ZNF14, KRABD1, CMYA5, OS9, BBS2, ZNF830, DGCR2, LTBP3, PRKACA, FAM8A1, MORN1, GALNT10, PLEKHH3, EMP2, SMAD9, PKD2, TIRAP, HERPUD1,
MXRA7, STEEP1, JMJD4, SLC16A4, ZNF764, ALKBH7, TBC1D4, ALDH1L1, SLC41A3, WBP1, ZNF785, PITPNM3, WDSUB1, ANKRD16, NPIPP1, AEBP2, ENG, PELI3, NIPAL2, SMARCE1, KRABD4, TMEM59, SCD5, STAT5B, PARD3,
KATNA1, EIF2S3, RSL1D1, RETREG2, BRD1, HBP1, PFDN5, WTIP, SRP14, HSDL2, AMH, ROBO3, BICC1, ZNF627, ZNF430, POLR3H, HEXD, NME3, RSL24D1, ZNF568, PCDHB15, ASH2L, SLC25A25, ZNF594, GIGYF1,
ENTREP1, DDX42, ZNF280D, TRIP10, ZHX3, ZNF32, NPR1, DYNC2LI1, SUN2

Low expression (594):
NIPA1, BOLA2B, BOLA2, FASTKD1, TXNL4A, TRAK1, HMBS, HMGA1, SLC25A52, DPP3, NOCT, CDK8, SSH2, ACYP1, KBTBD8, ADORA2B, RABIF, UBE2V1, CLN8, RAPGEFL1, UCHL3, CHAC2, PLEKHB2, H3C12, ATP5F1EP2,
H2AC17, ADM2, GEN1, PPM1N, CYSRT1, F12, CEP85, EIF5AL1, SLC35B1, ADK, ZUP1, GRHL1, TAF10, RAB5IF, ACER3, NDUFAF8, SAPCD2, TTC13, BAAT, SSX2IP, GPR83, DGCR6, BMP2K, C19orf73, CALML6,
PEDS1-UBE2V1, PEDS1, SERPINC1, MARS1, MTFP1, CEMIP2, SUSD1, PPP1CA, DLX4, PSMD7, SRD5A3, LRIT3, ATP1A3, NSF, TFR2, TPM3, CYRIB, KPNA2, DOCK3, BORA, LSM12, DDN, ZNF252P, SAMD10, TIGAR,
SPRING1, RCAN3, TRIB1, DLEU1, HEATR3, SLC20A1, TOMM40L, PAQR4, ARPC5L, CPSF3, PLAC8L1, CDK5, SLC25A44, GNPTAB, ZFY, DHDDS, PSMD14, PNP, NUDT5, UBE2T, SRPK1, TARBP1, RAB6C, SLC7A6, ARID3A,
SOCS4, ZNF814, CHCHD10, C1GALT1, IDI1, RAB26, PFKFB1, IL21R, SLC29A2, PPIAL4G, EIPR1, KPNA3, SFMBT1, LRRC69, ATPAF2, INTS7, IER5, CEBPG, CCDC167, HARBI1, NOP2, ANKRD61, UBASH3B, PITPNM1, NIPAL1,
SLC68A1, UBE2K, CCNYL1, SPA17, LINC03040, RTN4IP1, DDI2, ELFN2, GPRIN1, CSTF3, TRAF3, CIAPIN1, PTCD1, ZMYND8, FLAD1, AP1G1, ARID3B, NFKBIE, EFCAB5, VTI1A, HKDC1, BRI3BP, GBA1LP, JPT1, CTPS1,
RRP36, SH3BP1, TTL, PRORP, PLCXD2, UGT8, E2F3, SLC25A51, SHC3, TMSB4XP4, VPS13A, ZC2HC1C, TBC1D24, UBA6, NAA40, BID, FOXN2, EML6, ACOT4, ARHGEF39, PAK6, OTULIN, LYPLA1, FAR2, KCNQ5,
DCTN5, TLCD1, CENPN, STMP1, IARS1, MTOR, SELENOI, TNFRSF13C, H2BC7, TMEM102, CARS1, ECE2, PCDH9, SRRD, CCDC43, SPATA33, SLCO4C1, GRK3, PROSER1, TAF13, USB1, ERO1A, AP5M1, MCTS1, ABCF1,
GDAP2, NFE2, KRAS, ADCY10, ETV6, MYCL, AP1B1, GSPT1, ABCA7, TIMCC, WDR77, CORT, NRTN, TTLL4, PIGF, UBE2N, SLC25A15, TMEM181, UBE2G1, SNF8, PDE7A, SLC2A6, GUF1, BLM, CNGA1,
PGAM5, FAABTP, RRP12, VPS26C, SLC5A6, DIAPH1, BOP1, ZMAT3, ACTMAP, LRRC8B, DCAF13, SLC7A1, PCCB, NSD2, KLHL17, NME1, GPR3, PPIF, DESI1, CAMKMT, PGAP6, BRCC3, MACROH2A1, IDE, XKR6,
CCNE1, AP1S3, CYP27B1, TDRKH, MYO19, NAPG, TTC39A, PRR7, COX10, ST20, DDX52, PDE4DIP, ADCK1, MYEF2, TIMM23B, DUSP4, CNNM4, FBXW10B, ZNF195, CYP2J2, GEMIN7, ACOT13, PLEKHN1, RNF141, DQX1,
COX5A, NACC1, KPNA1, WDR41, SLX4IP, SLC22A13, CHD7, CNOT11, TIPIN, TMEM41B, ME2, TUBB2B, SLC60A2, EMC8, CDCA3, KLK14, AKAP3, SCLY, NUP188, ZNG1C, MPDU1, CHD1L, PAQR6, TSEN15, AGFG1,
YARS1, OGFRL1, TUBB2A, MLLT11, OAZ3, PGP, R3HDM1, NOMO2, ATP6V1B2, DOP1B, AAGAB, EFL1, IPMK, FGF11, KRT10, RBM15, C1orf116, YKT6, KLHL18, ABHD5, C5orf22, MYB, DNAJB11, CASP3, NANOS1,
GIPR, PTTG1, CCDC78, PDSS1, CLPB, DCBLD1, SERINC2, OTOA, CCDC18, CACUL1, RAB3IP, CHST6, RELT, GPSM2, ATP5MGL, UGGT1, PAPPA2, KIAA0319L, NOTUM, EFCAB8, AREL1, ABRACL, WARS1, DUSP8, MFSD11,
TOR1AIP2, FOXD4L1, MAPK6, ALG3, DNM1L, RUVBL1, ORMDL2, UCHL5, GSKIP, PNPT1, NOP16, MTRNR2L8, DARS2, C9orf152, STK38, PPIL2, RNF34, GJA9, VPS53, PSME3, NRAS, PKMYT1, GPD1, ZNF296, AKIRIN1,
TBC1D7, PSME4, BNIPL, NXPH4, STARD4, SLC26A7, C3orf52, YIF1B, AP3B1, METAP1, GPR19, SEPTIN3, ABITRAM, ZDHHC21, MARK2, RRP7A, RARS1, MCUR1, CMC2, ARMC7, PIGW, FBXL16, NPTX1, INTS9, AIFM1,
UBQLN1, WSB2, CCDC62, H2BC11, ZSCAN5C, VDAC1, NICOL1, H2BC8, TRAF4, ERI2, YTHDF1, RTN2, ELOVL6, TBC1D31, TNIK, CDK6, SPC24, ESPN, LFNG, ARHGAP26, PSAT1, FRYL, OXNAD1, PPP1R14B, AAK1,
CCDC134, FAM120A2P, PGK1, UQCRFS1, SULT2B1, CLSPN, LEAP2, ABHD17C, PALS1, FAM110A, SORD, TTF2, TK1, RBM45, MARS2, FEN1, NHSL1, SLC11A2, EAF1, DNAJC15, PPP2CA, COG2, FAM241B, PDIA2, TTC9,
HSPA4L, ATOX1, MACC1, STK17B, SIRAL1, CCNE2, MTCH2, GLRX2, PKM, ZDHHC12, PNO1, POLR1G, ULK4P1, CSTF2, GALNT12, AGO2, GINS3, PAFAH2, USP31, OCLN, SACK1H, MRRF, LRRC8D, SLC38A1, MFHAS1,
MFSD12, TTPAL, SKA3, APC2, SKA1, DBNDD1, RNGTT, AVL9, SCO2, XPO5, H2BC26, DUS2, SCYL2, CCNH, RGS19, SACK1D, PACC1, EFTUD2, FLVCR1, SLC25A33, CREB5, SEC23B, KCNC3, AGTPBP1, KIF15,
SIPA1L1, CHFR, TRIAP1, NHLH1, WDR62, DAP3, SLC67A2, DNAJC5, MDM2, STK39, PDE3B, CDC25C, SLC22A14, INIP, IDH2, RACGAP1, SH2D6, RP9, KPTN, DUSP10, CENPM, C11orf91, SMAP1, DNAJC16, P2RX5,
DNAI3, MCU, CCNF, PTP4A1, SLC25A19, RPUSD3, HMMR, FKBP11, BLTP3A, SLC9A2, ZC3H18-DT, GNL3L, H4C3, SLC39A11, UBE2F, FABP5, ANKRD18A, SLC38A12, CLYBL, NIPA2, FBXO45, RTCA, SLC35D4, FOCAD, CNTF,
KNSTRN, AP3M1, MTFR2, H2AC11, ETV4, PTGDR2, PHACTR1, SFXN5, CHRAC1, SLC61A1, CARMIL3, MLH1, PMAIP1, MEIOC, GLDC, INAVA, MEMO1, NHERF1, EPPK1, MSL3, LARP4B, PADI2, LMTK3, IL23A, C9orf163,
SCX, CACNA1B, SLC36A1, CYCS, ADA, MMD, EIF2AK1, KPNA6, NUP88, NCAPD3, ZNG1E, MTFR1, LIMD1, DNA2, H3C15, FRAT2, CFL1, PMM2, SFXN1
